Organism: Rattus norvegicus
Source: Alliance of Genome Resources disease annotations
Evidence codes: IEA electronic annotation

Associated genes (1):
- Dnaaf3 (dynein, axonemal, assembly factor 3): implicated via orthology, IEA based on DNAAF3 (Hsa), Dnaaf3 (Mmu)

Disease: primary ciliary dyskinesia 2
A primary ciliary dyskinesia that is characterized by autosomal recessive inheritance with inner and outer dynein arm defect, otitis media, sinusitis, chronic cough, recurrent respiratory infections, and variable occurence of laterality defects and has material basis in homozygous mutation in the DNAAF3 gene on chromosome 19q13.
Identifier: DOID:0110626
Synonyms: CILD2; DNAAF3-RELATED CONDITION; primary ciliary dyskinesia 2, with or without situs inversus
Parent terms: is a primary ciliary dyskinesia
